microRNA set: VTN
Species: Homo sapiens
Database: miEAA, miRTarBase mature

microRNAs (2):
- hsa-miR-26b-5p
- hsa-miR-335-5p
